HCCS (Homo sapiens): relations recorded in curated interaction databases

HCCS interacts with AAR2 (BioGRID) [PMID 28515276]; ABHD11 (BioGRID) [PMID 31536960]; AGK (IntAct/BioGRID) [PMID 28514442, 33961781]; AIFM1 (IntAct/BioGRID) [PMID 29568061, 34079125]; AK4 (BioGRID) [PMID 31536960]; APOO (BioGRID) [PMID 32877691]; ARL8B (IntAct/BioGRID) [PMID 27173435]; ARMCX3 (IntAct/BioGRID) [PMID 26186194, 28514442, 33961781]; ASCC3 (IntAct/BioGRID) [PMID 28514442, 33961781]; ATL2 (IntAct/BioGRID) [PMID 27173435]; C15orf48 (BioGRID) [PMID 27499296]; C1orf220 (IntAct/BioGRID) [PMID 26186194, 28514442, 33961781]; CCK (IntAct) [PMID 32814053]; CD7 (BioGRID) [PMID 33961781]; CDC42 (BioGRID) [PMID 31536960]; CERS6 (BioGRID) [PMID 33961781]; CFTR (IntAct) [PMID 36012204]; CHCHD5 (BioGRID) [PMID 33961781]; CIDEB (IntAct/BioGRID) [PMID 32296183]; CLRN3 (BioGRID) [PMID 33961781]; COA4 (BioGRID) [PMID 31536960]; COMT (IntAct/BioGRID) [PMID 27173435]; COQ9 (BioGRID) [PMID 27499296]; COX14 (IntAct/BioGRID) [PMID 29568061]; COX17 (BioGRID) [PMID 31536960].
HCCS interacts with COX4I1 (IntAct/BioGRID) [PMID 29568061, 34079125]; CPT2 (BioGRID) [PMID 26344197]; CRTC3 (IntAct/BioGRID) [PMID 26496610]; CYB5R3 (BioGRID) [PMID 31536960]; CYC1 (IntAct/BioGRID) [PMID 26186194, 28514442, 33961781]; CYCS (BioGRID) [PMID 33961781]; DCAKD (IntAct/BioGRID) [PMID 27173435]; EDAR (BioGRID) [PMID 33961781]; EFTUD2 (BioGRID) [PMID 28515276]; ELAVL1 (BioGRID) [PMID 19322201]; ESYT1 (IntAct/BioGRID) [PMID 27173435]; EVA1B (BioGRID) [PMID 33961781]; FAM136A (IntAct/BioGRID) [PMID 27499296, 28514442, 33961781]; FCRL4 (BioGRID) [PMID 33961781]; FZR1 (IntAct/BioGRID) [PMID 26186194, 28514442, 33306668, 33961781]; GBA1 (IntAct/BioGRID) [PMID 27173435]; GGN (BioGRID) [PMID 33961781]; GPATCH8 (IntAct/BioGRID) [PMID 26186194, 28514442]; GRPR (IntAct/BioGRID) [PMID 28514442, 33961781]; HES3 (BioGRID) [PMID 33961781]; IFNA1 (IntAct/BioGRID) [PMID 28514442, 33961781]; IFNA13 (IntAct/BioGRID) [PMID 28514442, 33961781]; IFNA21 (IntAct/BioGRID) [PMID 28514442, 33961781]; IGLC1 (BioGRID) [PMID 24981860]; IMMP1L (IntAct/BioGRID) [PMID 31617661].
HCCS interacts with KCNQ5 (IntAct/BioGRID) [PMID 26186194, 28514442, 33961781]; LACTB (IntAct/BioGRID) [PMID 31617661]; LAMTOR2 (BioGRID) [PMID 31536960]; LGALS9 (BioGRID) [PMID 31995728]; LYPLA1 (BioGRID) [PMID 31536960]; MARCHF7 (IntAct/BioGRID) [PMID 26186194, 28514442, 33961781]; METTL16 (IntAct/BioGRID) [PMID 26186194, 28514442, 33961781]; MGARP (BioGRID) [PMID 33961781]; MID1IP1 (BioGRID) [PMID 26186194, 33961781]; MPZL1 (IntAct/BioGRID) [PMID 26186194, 28514442, 33961781]; MROH1 (IntAct/BioGRID) [PMID 26496610]; MRPL17 (IntAct/BioGRID) [PMID 26496610]; MRRF (IntAct/BioGRID) [PMID 26186194, 28514442, 33961781]; MSRB2 (BioGRID) [PMID 31536960]; MTCH2 (BioGRID) [PMID 26186194]; MTHFD2 (BioGRID) [PMID 31536960]; MYCL (IntAct/BioGRID) [PMID 28514442, 33961781]; NCAPD3 (IntAct) [PMID 29028794]; NDUFA4 (BioGRID) [PMID 27499296]; NPAT (IntAct/BioGRID) [PMID 26186194, 28514442, 33961781]; NSDHL (IntAct/BioGRID) [PMID 27173435]; OMA1 (IntAct/BioGRID) [PMID 31617661]; OPTN (BioGRID) [PMID 31723608]; PACC1 (IntAct/BioGRID) [PMID 28514442, 33961781]; PARL (IntAct/BioGRID) [PMID 31617661].
HCCS interacts with PEBP1 (BioGRID) [PMID 31536960]; PHB2 (BioGRID) [PMID 34079125]; PHF23 (IntAct/BioGRID) [PMID 24981860, 26186194, 28514442, 33961781]; PIH1D1 (BioGRID) [PMID 28515276]; PKP3 (BIND) [PMID 12707304]; PLGRKT (IntAct/BioGRID) [PMID 29568061]; PLIN3 (IntAct/BioGRID) [PMID 26186194, 28514442, 33961781]; POMK (IntAct/BioGRID) [PMID 27173435]; PRH1 (BioGRID) [PMID 24981860]; PRH2 (BioGRID) [PMID 24981860]; PTGES2 (BioGRID) [PMID 33961781]; RAB14 (IntAct/BioGRID) [PMID 27173435]; RAB21 (IntAct/BioGRID) [PMID 27173435]; RAB2A (IntAct/BioGRID) [PMID 27173435]; RDH11 (IntAct/BioGRID) [PMID 27173435]; RMND5B (IntAct/BioGRID) [PMID 27173435]; RRAS2 (BioGRID) [PMID 35271311]; SCO1 (IntAct/BioGRID) [PMID 29568061]; SENP2 (IntAct/BioGRID) [PMID 32296183]; SFXN1 (IntAct/BioGRID) [PMID 29568061, 34079125]; SH3GLB1 (IntAct) [PMID 32814053]; SHARPIN (BioGRID) [PMID 28775156]; SLC25A12 (BioGRID) [PMID 32877691]; SLC25A51 (BioGRID) [PMID 32877691]; SNX1 (IntAct/BioGRID) [PMID 32296183].
HCCS interacts with SNX20 (IntAct/BioGRID) [PMID 28514442, 33961781]; TADA1 (IntAct/BioGRID) [PMID 26186194, 28514442, 33961781]; TAX1BP1 (BioGRID) [PMID 33545068]; TGFA (BioGRID) [PMID 33961781]; TIMM29 (BioGRID) [PMID 32877691]; TIMMDC1 (IntAct/BioGRID) [PMID 24344204]; TMX1 (IntAct/BioGRID) [PMID 27173435]; TNFRSF9 (BioGRID) [PMID 33961781]; TRIM14 (BioGRID) [PMID 29053956]; TRIM67 (BioGRID) [PMID 36215168]; TXNDC12 (BioGRID) [PMID 31536960]; TXNRD3 (BioGRID) [PMID 33961781]; TYROBP (BioGRID) [PMID 33961781]; VIRMA (BioGRID) [PMID 29507755]; WIF1 (BioGRID) [PMID 33961781]; YME1L1 (IntAct/BioGRID) [PMID 31617661]; ZFYVE1 (BioGRID) [PMID 33499712].